Organism: Rattus norvegicus
Source: miEAA, GO Annotations indirect mature

microRNAs (123):
- rno-miR-27a-5p
- rno-miR-450a-5p
- rno-miR-222-3p
- rno-miR-27b-3p
- rno-miR-29b-3p
- rno-miR-433-3p
- rno-miR-25-3p
- rno-miR-206-3p
- rno-miR-129-5p
- rno-let-7d-5p
- rno-miR-92a-3p
- rno-miR-499-5p
- rno-miR-542-3p
- rno-miR-34a-5p
- rno-miR-125a-5p
- rno-miR-98-5p
- rno-let-7d-3p
- rno-miR-29b-1-5p
- rno-miR-664-3p
- rno-miR-378a-5p
- rno-miR-200c-3p
- rno-miR-494-3p
- rno-miR-350
- rno-miR-18a-5p
- rno-miR-351-5p
- rno-miR-143-3p
- rno-miR-17-5p
- rno-let-7i-5p
- rno-miR-99b-5p
- rno-miR-200a-5p
- rno-miR-30c-5p
- rno-miR-100-5p
- rno-miR-19b-3p
- rno-miR-133a-3p
- rno-miR-212-3p
- rno-miR-382-5p
- rno-miR-30a-3p
- rno-miR-144-3p
- rno-miR-139-5p
- rno-miR-344b-1-3p
- rno-miR-23b-5p
- rno-miR-16-5p
- rno-miR-26a-5p
- rno-miR-378a-3p
- rno-miR-133b-3p
- rno-miR-181d-3p
- rno-miR-150-5p
- rno-miR-101a-3p
- rno-miR-292-5p
- rno-miR-195-5p
- rno-miR-200a-3p
- rno-miR-214-3p
- rno-miR-1-3p
- rno-miR-107-3p
- rno-miR-185-5p
- rno-miR-124-3p
- rno-miR-200c-5p
- rno-miR-132-3p
- rno-miR-503-5p
- rno-miR-23a-3p
- rno-miR-298-5p
- rno-miR-181c-5p
- rno-miR-497-5p
- rno-miR-29c-3p
- rno-miR-24-3p
- rno-miR-21-3p
- rno-let-7c-5p
- rno-miR-29a-3p
- rno-miR-200b-5p
- rno-miR-106b-5p
- rno-miR-327
- rno-miR-27a-3p
- rno-miR-15b-5p
- rno-miR-128-3p
- rno-miR-30a-5p
- rno-miR-199a-5p
- rno-miR-342-3p
- rno-let-7b-5p
- rno-miR-383-5p
- rno-miR-181a-5p
- rno-miR-122-5p
- rno-miR-500-3p
- rno-miR-320-3p
- rno-miR-208b-3p
- rno-let-7e-5p
- rno-let-7a-5p
- rno-miR-218a-5p
- rno-miR-221-3p
- rno-miR-31a-5p
- rno-miR-7b
- rno-miR-26b-5p
- rno-miR-146a-5p
- rno-miR-652-3p
- rno-miR-30e-5p
- rno-miR-216a-5p
- rno-miR-34c-5p
- rno-miR-138-5p
- rno-miR-335
- rno-miR-141-3p
- rno-miR-133b-5p
- rno-miR-223-3p
- rno-miR-375-3p
- rno-miR-140-3p
- rno-let-7f-5p
- rno-miR-145-5p
- rno-miR-21-5p
- rno-miR-293-5p
- rno-miR-7a-5p
- rno-miR-676
- rno-miR-9a-5p
- rno-miR-429
- rno-miR-133a-5p
- rno-miR-99a-5p
- rno-miR-93-5p
- rno-miR-182
- rno-miR-338-3p
- rno-miR-152-3p
- rno-miR-30b-5p
- rno-miR-151-5p
- rno-miR-543-5p
- rno-miR-290
- rno-miR-200b-3p
- rno-miR-92b-3p

microRNA set: protein binding (GO:0005515)
